Organism: Rattus norvegicus
Source: miRDB v6.0
Method: targets predicted by MirTarget, scored from 50 to 100; a score above 80 is most likely real

Predicted targets, score 80 to 90 (24):
Atxn10 Bcorl1 Btg2 C1h9orf40 C3ar1 Cep20 Elavl1 Gria3 Hic2 Hormad1 Paqr5 Phc3 Pla2r1 Poldip3 Polr2g Sema3g Slc25a14 Slc38a5 Srp54a Tmem120b Tnrc6b Vasn Vcan Zfp512b

Predicted targets, score 90 to 100 (14):
- Fbxw2 (F-box and WD repeat domain containing 2)
- Hnrnpd (heterogeneous nuclear ribonucleoprotein D)
- Nova1 (NOVA alternative splicing regulator 1)
- Eif4g2 (eukaryotic translation initiation factor 4, gamma 2)
- Kctd9 (potassium channel tetramerization domain containing 9)
- Lactb2 (lactamase, beta 2)
- Traf6 (TNF receptor associated factor 6)
- Rida (reactive intermediate imine deaminase A)
- Rbm18 (RNA binding motif protein 18)
- Slc10a3 (solute carrier family 10, member 3)
- Irak1 (interleukin-1 receptor-associated kinase 1)
- Plscr4 (phospholipid scramblase 4)
- Popdc2 (popeye domain cAMP effector 2)
- Tlcd4 (TLC domain containing 4)

microRNA: rno-miR-146a-5p
